# Childhood apraxia of speech ORPHA:209908

Organism: Homo sapiens
Source: Enrichr library Orphanet Augmented 2021
Set type: genes associated with a disease
Resource: http://www.orphadata.org/

Genes (101):
ABCA8, ABCC9, ADGRL3, AHI1, AKAP6, ANK2, ARHGEF12, ASXL3, C3orf70, CACNA2D1, CDH12, CDON, CHD9, CNKSR3, CNTN4, COL28A1, CPLANE1, CSRNP3, CXXC4, DAAM1, DCDC1, DMD, DNAH7, DNAI4, DOCK7,
DST, DTNA, DYNC2LI1, EFCAB6, EFHC1, EML1, EPB41L4A, EPHA3, ERBB4, FAM13C, FBXL2, FER, FGF14, FILIP1, FOXP2, FTO, GAREM1, GUCY1A2, HSPA4L, IFT81, INTU, JAM2, LAMA4, LMO3, LRP1B,
LRRC49, LRRTM2, MAGI2, MAPK10, MEIS2, NAALADL2, NEGR1, NFIA, NFIB, NOVA1, NPAS3, NPHP1, NTRK2, OSBPL6, PALMD, PCDH17, PCDH7, PCLO, PDE1A, PDZRN4, PLCE1, PLEKHA5, PLEKHH2, PPARGC1A, RAPGEF4,
RBMS3, REV3L, RNF150, RNF152, ROBO2, RUFY2, RUNDC3B, RUNX1T1, SEMA6D, SLIT2, SLITRK5, SNCAIP, SOX5, SOX6, STOX2, TACC2, TEX9, THSD7A, TMEM232, TRMT9B, TTC28, TTLL7, USH2A, WNT2B, ZFHX4,
ZNF536
